Set: neutrophil chemotaxis
Species: Homo sapiens
Database: Harmonizome dataset GO Biological Process Annotations 2023
Description: The directed movement of a neutrophil cell, the most numerous polymorphonuclear leukocyte found in the blood, in response to an external stimulus, usually an infection or wounding. (Gene Ontology, GO_0030593)
Link: http://amigo.geneontology.org/amigo/term/GO_0030593
Set type: biological process
Association: gene-biological process associations from curated gene annotations
Measurement: association by literature curation

Genes (71):
BSG CCL1 CCL11 CCL13 CCL14 CCL15 CCL16 CCL17 CCL18 CCL19 CCL2 CCL20 CCL21 CCL22 CCL23 CCL24 CCL25 CCL26 CCL3 CCL3L1 CCL4 CCL4L1 CCL5 CCL7 CCL8
CX3CL1 CXADR CXCL1 CXCL10 CXCL11 CXCL13 CXCL2 CXCL3 CXCL5 CXCL6 CXCL8 CXCL9 CXCR1 CXCR2 EDN1 EDN2 EDN3 FCER1G GBF1 ITGB2 JAML KLF5 LGALS3 LOC100130520 NCKAP1L
PDE4B PF4 PF4V1 PIK3CD PIK3CG PIKFYVE PIP5K1C PLA2G1B PPBP PPIA PPIB S100A12 S100A8 S100A9 SAA1 SRP54 SYK TGFB2 TREM1 XCL1 XCL2
